# phosphatase inhibitor activity

Organism: Canis lupus familiaris
Source: Gene Ontology annotations
Aspect: molecular function
Evidence codes: IEA electronic annotation

Binds to and stops, prevents or reduces the activity of a phosphatase.

Genes annotated directly: enables, IEA (5):
A0A8I3S1E4 PPP1R14B ANP32E URI1 PPP1R14C

Further genes annotated to more specific terms (32):
A0A8I3MLK6, A0A8I3QRP8, ARPP19, CIP2A, CRY2, ENSA, LGALS3, LMTK2, LOC100684762, LOC488909, MGAT5, PABIR2, PABIR3, PHACTR1, PHACTR2, PHACTR3, PPME1, PPP1R10, PPP1R11, PPP1R14A, PPP1R14D, PPP1R17, PPP1R1A, PPP1R1B, PPP1R1C,
PPP1R2, PPP1R2C, PPP1R8, PPP4R4, STYX, TPRN, YWHAE

Identifier: GO:0019212
Parent terms: is a enzyme inhibitor activity; is a phosphatase regulator activity
Child terms with annotated genes: pseudophosphatase activity (1); protein phosphatase inhibitor activity (34)
